Organism: Mus musculus
Source: miEAA, GO Annotations indirect mature

microRNAs (67):
mmu-let-7e-5p, mmu-miR-10a-5p, mmu-miR-1191a, mmu-miR-124-3p, mmu-miR-129-5p, mmu-miR-132-3p, mmu-miR-133a-3p, mmu-miR-140-5p, mmu-miR-155-5p, mmu-miR-15a-5p, mmu-miR-181a-5p, mmu-miR-182-5p, mmu-miR-1955-3p, mmu-miR-19b-3p, mmu-miR-1a-3p, mmu-miR-1b-5p, mmu-miR-201-5p, mmu-miR-203-3p, mmu-miR-204-5p, mmu-miR-206-3p, mmu-miR-212-3p, mmu-miR-22-3p, mmu-miR-223-3p, mmu-miR-24-3p, mmu-miR-27a-3p,
mmu-miR-291a-5p, mmu-miR-291b-5p, mmu-miR-297a-5p, mmu-miR-298-5p, mmu-miR-29a-3p, mmu-miR-29b-3p, mmu-miR-29c-3p, mmu-miR-301b-3p, mmu-miR-3074-1-3p, mmu-miR-3086-3p, mmu-miR-3087-3p, mmu-miR-3097-5p, mmu-miR-3110-5p, mmu-miR-329-3p, mmu-miR-340-5p, mmu-miR-3470b, mmu-miR-3473c, mmu-miR-34a-3p, mmu-miR-34b-5p, mmu-miR-362-3p, mmu-miR-370-3p, mmu-miR-425-5p, mmu-miR-466b-3p, mmu-miR-466c-3p, mmu-miR-466f-3p,
mmu-miR-466m-3p, mmu-miR-466o-3p, mmu-miR-466p-3p, mmu-miR-466q, mmu-miR-467f, mmu-miR-488-3p, mmu-miR-511-3p, mmu-miR-5125, mmu-miR-5627-5p, mmu-miR-669c-3p, mmu-miR-683, mmu-miR-7017-5p, mmu-miR-714, mmu-miR-743a-3p, mmu-miR-743b-3p, mmu-miR-804, mmu-miR-9-5p

microRNA set: positive regulation of reactive oxygen species biosynthetic process (GO:1903428)
